# haptoglobin-hemoglobin complex

Organism: Homo sapiens
Source: Gene Ontology annotations
Aspect: cellular component
Evidence codes: IBA biological aspect of ancestor; IDA direct assay

A protein complex formed by the stable binding of a haptoglobin to hemoglobin.

Genes annotated directly (3):
- HBA1 (hemoglobin subunit alpha 1): part of, IDA PMID:19740759; IBA
- HBB (hemoglobin subunit beta): part of, IDA PMID:19740759; IBA
- HP (haptoglobin): part of, IDA PMID:19740759

Genes annotated directly: part of, IBA (7):
HBG1, HBD, HBG2, HBM, HBQ1, HBE1, HBZ

Identifier: GO:0031838
Parent terms: is a protein-containing complex
